Organism: Homo sapiens
Source: Harmonizome
Protein-protein interactions from low-throughput or high-throughput studies aggregated by Pathway Commons from the following databases: Reactome, NCI Pathways, PhosphoSite, HumanCyc, HPRD, PANTHER, DIP, BioGRID, IntAct, BIND, Transfac, MiRTarBase, Drugbank, Recon X, Comparative Toxicogenomics Database, and KEGG

## KLRF1
killer cell lectin-like receptor subfamily F, member 1. KLRF1, an activating homodimeric C-type lectin-like receptor (CTLR), is expressed on nearly all natural killer (NK) cells and stimulates their cytoxicity and cytokine release (Kuttruff et al., 2009 [PubMed 18922855]).[supplied by OMIM, Oct 2009] (NCBI Entrez Gene Database, 51348)
Genes: HNF4A

## DNAJC16
DnaJ (Hsp40) homolog, subfamily C, member 16.  (NCBI Entrez Gene Database, 23341)
Genes: UBC

## SLC4A3
solute carrier family 4 (anion exchanger), member 3.  (NCBI Entrez Gene Database, 6508)
Genes: AGT, ANK1, CA2, CA4, PRKCE, UBC

## SLC41A2
solute carrier family 41 (magnesium transporter), member 2.  (NCBI Entrez Gene Database, 84102)
Genes: TREX1, UBC

## SLC41A1
solute carrier family 41 (magnesium transporter), member 1.  (NCBI Entrez Gene Database, 254428)
Genes: ELAVL1, TREX1, UBC

## MALL
mal, T-cell differentiation protein-like. This gene encodes an element of the machinery for raft-mediated trafficking in endothelial cells. The encoded protein, a member of the MAL proteolipid family, predominantly localizes in glycolipid- and cholesterol-enriched membrane (GEM) rafts. It interacts with caveolin-1. [provided by RefSeq, Jul 2008] (NCBI Entrez Gene Database, 7851)
Genes: CAV1, CAV2, CREB3

## COBL
cordon-bleu WH2 repeat protein.  (NCBI Entrez Gene Database, 23242)
Genes: CDV3, PACSIN1, RPA1, RPA2, RPA3

## PPM1K
protein phosphatase, Mg2+/Mn2+ dependent, 1K. This gene encodes a member of the PPM family of Mn2+/Mg2+-dependent protein phosphatases. The encoded protein, essential for cell survival and development, is targeted to the mitochondria where it plays a key role in regulation of the mitochondrial permeability transition pore. [provided by RefSeq, Sep 2012] (NCBI Entrez Gene Database, 152926)
Genes: MYB, NRF1

## MXRA5
matrix-remodelling associated 5. This gene encodes one of the matrix-remodelling associated proteins. This protein contains 7 leucine-rich repeats and 12 immunoglobulin-like C2-type domains related to perlecan. This gene has a pseudogene on chromosome Y. [provided by RefSeq, Mar 2010] (NCBI Entrez Gene Database, 25878)
Genes: EIF1B, UBC

## GALK2
galactokinase 2. This gene encodes a highly efficient N-acetylgalactosamine (GalNAc) kinase, which has galactokinase activity when galactose is present at high concentrations. Alternatively spliced transcript variants encoding different isoforms have been found for this gene. [provided by RefSeq, Jan 2014] (NCBI Entrez Gene Database, 2585)
Genes: UBC

## ZNF669
zinc finger protein 669.  (NCBI Entrez Gene Database, 79862)
Genes: UBC

## FGD5
FYVE, RhoGEF and PH domain containing 5.  (NCBI Entrez Gene Database, 152273)
Genes: JMJD6, SUV39H1

## WDFY4
WDFY family member 4.  (NCBI Entrez Gene Database, 57705)
Genes: CUL3, UBC

## ZNF682
zinc finger protein 682.  (NCBI Entrez Gene Database, 91120)
Genes: UBC

## MAP3K9
mitogen-activated protein kinase kinase kinase 9.  (NCBI Entrez Gene Database, 4293)
Genes: HSP90AA1, HSP90AB1, SH3RF1

## VSTM2L
V-set and transmembrane domain containing 2 like.  (NCBI Entrez Gene Database, 128434)
Genes: ATXN1, WIPF3

## ULK4
unc-51 like kinase 4.  (NCBI Entrez Gene Database, 54986)
Genes: APP, SMURF1, UBE2V1, YWHAQ

## NRK
Nik related kinase. The mouse ortholog of this gene encodes a protein kinase required for JNK activation. The encoded protein may be involved in the induction of actin polymerization in late embryogenesis.[provided by RefSeq, Jun 2010] (NCBI Entrez Gene Database, 203447)
Genes: CFL1, MAP3K1, TNF, TNFRSF1A, TRADD, TRAF2

## GPR12
G protein-coupled receptor 12.  (NCBI Entrez Gene Database, 2835)
Genes: APP, PPP1CA

## NKG7
natural killer cell granule protein 7.  (NCBI Entrez Gene Database, 4818)
Genes: GORAB

## PRR5L
proline rich 5 like.  (NCBI Entrez Gene Database, 79899)
Genes: MAPKAP1, MLST8, MTOR, RICTOR, RPTOR

## GPR22
G protein-coupled receptor 22. This gene is a member of the G-protein coupled receptor 1 family and encodes a multi-pass membrane protein. [provided by RefSeq, Jul 2008] (NCBI Entrez Gene Database, 2845)
Genes: CEBPE, NFATC4, TFAP2C

## JAKMIP1
janus kinase and microtubule interacting protein 1.  (NCBI Entrez Gene Database, 152789)
Genes: GABBR1, HTT, JAK1, NFKB1, TYK2, YWHAG

## IFI44
interferon-induced protein 44.  (NCBI Entrez Gene Database, 10561)
Genes: UBC

## MLANA
melan-A.  (NCBI Entrez Gene Database, 2315)
Genes: GPR143, ITCH, NEDD4, UBC

## LAMP3
lysosomal-associated membrane protein 3. Dendritic cells (DCs) are the most potent antigen-presenting cells. Immature DCs efficiently capture antigens and differentiate into interdigitating dendritic cells (IDCs) in lymphoid tissues that induce primary T-cell responses (summary by de Saint-Vis et al., 1998 [PubMed 9768752]).[supplied by OMIM, Dec 2010] (NCBI Entrez Gene Database, 27074)
Genes: ABCA3, FLOT2, NISCH, RAB14, RAB9A, SGTB

## SIGLEC6
sialic acid binding Ig-like lectin 6.  (NCBI Entrez Gene Database, 946)
Genes: LEP

## DEF8
differentially expressed in FDCP 8 homolog (mouse).  (NCBI Entrez Gene Database, 54849)
Genes: UBC

## IGSF9
immunoglobulin superfamily, member 9.  (NCBI Entrez Gene Database, 57549)
Genes: ASCC2

## FAM184A
family with sequence similarity 184, member A.  (NCBI Entrez Gene Database, 79632)
Genes: APP, CUL4B, UBC, USO1


Collection: Pathway Commons Protein-Protein Interactions
